Organism: Escherichia coli K-12 MG1655
Source: iModulonDB, dataset precise1k
Method: independent component analysis of an RNA expression compendium
Expression variance explained: 0.23%

Member genes:
- yqiD (b4756): protein YqiD [Function unknown]
- dapB (b0031): 4-hydroxy-tetrahydrodipicolinate reductase [Amino acid transport and metabolism]
- yaeI (b0164): phosphodiesterase YaeI [Function unknown]
- dapD (b0166): tetrahydrodipicolinate succinylase [Amino acid transport and metabolism]
- maa (b0459): maltose O-acetyltransferase [Function unknown]
- hha (b0460): hemolysin expression modulating protein [Transcription]
- tomB (b0461): protein that modulates Hha toxicity [Replication, recombination and repair]
- nadA (b0750): quinolinate synthase [Nucleotide transport and metabolism]
- flxA (b1566): Qin prophage; protein FlxA
- gdhA (b1761): glutamate dehydrogenase [Amino acid transport and metabolism]
- dmlA (b1800): D-malate/3-isopropylmalate dehydrogenase (decarboxylating) [Energy production and conversion]
- lysP (b2156): lysine:H(+) symporter [Amino acid transport and metabolism]
- nadB (b2574): L-aspartate oxidase [Coenzyme transport and metabolism]
- lysA (b2838): diaminopimelate decarboxylase [Amino acid transport and metabolism]
- gspC (b3324): Type II secretion system protein GspC [Intracellular trafficking, secretion, and vesicular transport]
- gspD (b3325): Type II secretion system protein GspD [Cell motility]
- gspE (b3326): Type II secretion system protein GspE [Cell motility]
- gspF (b3327): Type II secretion system protein GspF [Intracellular trafficking, secretion, and vesicular transport]
- gspG (b3328): Type II secretion system protein GspG [Intracellular trafficking, secretion, and vesicular transport]
- glgA (b3429): glycogen synthase [Nucleotide transport and metabolism]
- glgC (b3430): glucose-1-phosphate adenylyltransferase [Nucleotide transport and metabolism]
- glgX (b3431): limit dextrin alpha-1,6-glucohydrolase [Carbohydrate transport and metabolism]
- glgB (b3432): 1,4-alpha-glucan branching enzyme [Carbohydrate transport and metabolism]
- asd (b3433): aspartate-semialdehyde dehydrogenase [Amino acid transport and metabolism]
- asnA (b3744): asparagine synthetase A [Nucleotide transport and metabolism]
- yjbD (b4023): conserved protein YjbD [Function unknown]
- lysC (b4024): aspartate kinase III [Amino acid transport and metabolism]

iModulon: Lysine/T2SS iModulon
Regulator: ArgP
Function: Lysine transport and biosynthesis; type II secretion system
Category: Uncharacterized
Overlap with the known regulon: precision 22%, recall 46%
